# carbohydrate derivative biosynthetic process

Organism: Homo sapiens
Source: Harmonizome dataset GO Biological Process Annotations 2023
Set type: biological process
Association: gene-biological process associations from curated gene annotations
Measurement: association by literature curation

The chemical reactions and pathways resulting in the formation of carbohydrate derivative. (Gene Ontology, GO_1901137)

Genes (30):
GAL3ST2, ST3GAL4, RRM2B, GAL3ST4, PDCD6, SCCPDH, DDR2, ST8SIA6, G6PD, ST3GAL6, GCK, GOLPH3, GK5, A4GNT, RRM1, TPI1, B4GALT5, ST3GAL2, GBGT1, RRM2, LARGE1, GALK2, ALG8, GK3, TNIP1,
ALG6, GCNT1, B3GNT1, B3GNT5, ALG11

Link: http://amigo.geneontology.org/amigo/term/GO_1901137
